complement component C3b binding
Rattus norvegicus, Gene Ontology annotations

Binding to a C3b product of the complement cascade.

Identifier: GO:0001851
Parent terms: is a opsonin binding; is a complement binding
Aspect: molecular function
Evidence codes: IBA biological aspect of ancestor; ISO sequence orthology

Genes annotated directly (8):
- Itgb2 (integrin subunit beta 2): enables, ISO
- Cfhr2 (complement factor H-related 2): enables, IBA
- Phb1 (prohibitin 1): enables, ISO
- Vsig4 (V-set and immunoglobulin domain containing 4): enables, IBA; ISO
- Itgam (integrin subunit alpha M): enables, ISO
- Cfhr1 (complement factor H-related 1): enables, IBA
- Cfh (complement factor H): enables, IBA; ISO
- Cfhr4 (complement factor H-related 4): enables, IBA; ISO
